# Srebf1 (sterol regulatory element binding transcription factor 1)

Organism: Mus musculus
Source: TransmiR v3, literature

Repressed microRNAs (1):
- mmu-mir-153: pancreatic tissues, Luciferase reporter assay; PMID 33491670
